Duane retraction syndrome with congenital deafness
Homo sapiens, Orphanet rare diseases and associated genes

A rare neurologic disease characterized by the presence of Duane retraction syndrome (i. e. a congenital cranial dysinnervation disorder with unilateral or bilateral limitation of abduction and/or adduction of the eye, as well as globe retraction and palpebral fissure narrowing on attempted adduction) in combination with congenital unilateral or bilateral hearing loss. The sidedness of hearing loss corresponds to the sidedness of the retraction syndrome.

Identifier: ORPHA:529574
Parent terms: is a Other syndrome with a central nervous system malformation as a major feature; is a Rare syndromic genetic deafness; is a Genetic syndrome with a central nervous system malformation as a major feature; is a Rare genetic brainstem or cerebellar disorder with ophthalmic involvement as a major feature; is a Rare brainstem or cerebellar disorder with ophthalmic involvement as a major feature

Associated genes (1):
- MAFB (MAF bZIP transcription factor B): disease-causing germline mutation(s), PMID:27181683
